TSPAN1
Homo sapiens, miEAA, miRTarBase mature

microRNAs (51):
hsa-miR-1277-5p hsa-miR-5011-5p hsa-miR-3928-3p hsa-miR-8068 hsa-miR-4673 hsa-miR-4495 hsa-miR-218-2-3p hsa-miR-449b-3p hsa-miR-657 hsa-miR-1-3p hsa-miR-153-5p hsa-miR-6793-3p hsa-miR-190a-3p hsa-miR-3941 hsa-miR-483-3p hsa-miR-548c-3p hsa-miR-365b-3p hsa-miR-365a-3p hsa-miR-6830-5p hsa-miR-1252-3p hsa-miR-5193 hsa-miR-105-5p hsa-miR-8485 hsa-miR-3646 hsa-miR-4313
hsa-miR-758-5p hsa-miR-5087 hsa-miR-4736 hsa-miR-651-3p hsa-miR-3662 hsa-miR-31-5p hsa-miR-607 hsa-miR-613 hsa-miR-4645-5p hsa-miR-1911-3p hsa-miR-660-3p hsa-miR-4789-5p hsa-miR-3915 hsa-miR-329-3p hsa-miR-103b hsa-miR-4733-3p hsa-miR-34a-3p hsa-miR-7853-5p hsa-miR-4742-5p hsa-miR-206 hsa-miR-4789-3p hsa-miR-6749-3p hsa-miR-603 hsa-miR-362-3p hsa-miR-584-5p
hsa-miR-573
